# Kidney-L3-Papillary Tip Epithelial

Organism: Homo sapiens
Source: Enrichr library Azimuth 2023
Set type: marker genes of a cell type
Resource: https://azimuth.hubmapconsortium.org/

Genes (9):
- DHRS2 (dehydrogenase/reductase 2)
- EEF1A1 (eukaryotic translation elongation factor 1 alpha 1)
- EHF (ETS homologous factor)
- GPX2 (glutathione peroxidase 2)
- LCN2 (lipocalin 2)
- S100A6 (S100 calcium binding protein A6)
- SLPI (secretory leukocyte peptidase inhibitor)
- SPINK1 (serine peptidase inhibitor Kazal type 1)
- TACSTD2 (tumor associated calcium signal transducer 2)
